Organism: Homo sapiens
Source: Harmonizome dataset Allen Brain Atlas Prenatal Human Brain Tissue Gene Expression Profiles
Set type: tissue
Association: gene-tissue associations by differential expression of gene across tissues
Measurement: gene expression by microarray

High expression (542):
FAM184A, POLR3A, TMEM178A, CARD10, TBX21, HCRTR2, MANBA, LRRC4, TRIM3, YPEL2, CYP26A1, TEX2, RBPJP6, GLI4, MARCHF3, TEX10, PDE8B, ZNF506, IRF2BP2, CNIH3, KAZN, URGCP, ACTA1, LOC100129831, DUSP14,
FGF18, SATB1, LOC148413, CTTNBP2, HTR1A, TCL1B, SLC5A8, NR1H4, PRPF6, KHDRBS3, VPS53, GTPBP2, GPD1L, CEP72, RBPJ, BCAS3, CPVL, AFTPH, MAP3K4, ZMYND8, KANSL2, SACK1B, ST6GALNAC4, DAP, TOX,
ADD1, RIOX1, LCOR, SEC24C, TBR1, TRIL, PLCL2, MACROD2, USP6NL, GALNS, SLITRK1, SOWAHB, NTRK3, HIVEP2, ZKSCAN2, GARNL3, CNTNAP3, PCID2, ARHGAP44, PIK3CB, PRICKLE2, SLC4A1AP, ARG1, HAS3, EFNA1,
ITPK1, ZSCAN32, QDPR, CYB561D2, HSPA12A, TRMT9B, AMER2, TMEM192, TUBGCP5, OSBPL10, CNTNAP3P2, NMNAT3, UIMC1, CPO, CNOT2, PDCD2L, ZNF317, NR4A2, TRIM50, HS3ST3B1, ARHGAP32, WDPCP, CHPT1, SCUBE1, IARS1,
CCNA1, AURKC, PALS2, TMEM44, FGF10, GADL1, ZRSR2, EIF1AD, DISP1, BCL9L, CDK12, DIP2C, ZNF622, SRSF5, PRICKLE1, RND1, GAS7, CARMIL1, ATRN, ROBO1, EGFEM1P, MTPAP, ALAS1, COMMD2, PTGS2,
TMED9, BACE2, ARHGDIA, SIRT4, TMEM74, ACBD6, SPSB1, MOB2, GRIK3, TFIP11, STT3B, SIPA1L1, CDH1, TBCC, ADAT1, PELI3, CLCN4, CIDEA, PROSER2, SPOP, RASSF1, CLRN2, SH3GL2, FANCE, TRIB1,
TRAM2, PSMD14, ITGB3, EIF2B4, VPS11, LOC100129616, MTNAP1, MFHAS1, MLIP, UTP4, HS3ST4, BASP1-AS1, PNMT, TERF2, PDHA1, DHRS9, TRIM33, SETDB1, CTNND2, IMP3, CHTF8, EHBP1, MMAA, UVSSA, VTA1,
C9orf78, CCR2, CLTCL1, CRYM, SYN3, NUAK1, CELF1, GSDME, HEATR4, GLRB, BRF2, EFNA5, KCTD12, WDCP, CTDSPL, PRPSAP2, NCAPG, PARP16, TMEM69, NXF1, KRTAP3-2, PIK3C2G, NLRP2, NRSN1, BRINP2,
HP1BP3, PHACTR3, ZNF8, PCDHGB6, USF1, PBX1, INO80, KCNG1, TSHZ3, GPR22, PLPPR4, MAK16, GALR2, DSCAML1, FOXK1, NPR3, SETMAR, NDUFS2, HINFP, IST1, RCAN1, TMEM71, LMTK2, XPR1, UNC13B,
PPP5C, MAP3K14, TP53I11, OR5M8, RNF125, NOL11, GLRA2, DNM3, PLEKHA5, RNF25, INKA1, SUGT1P3, GALNT14, HNRNPUL2, ZNF746, MYC, MAD2L1BP, CUL1, KHDC3L, ITSN1, NDUFA10, DHX30, LMO7, KIAA0753, LOC100288570,
CTNNBL1, ST6GALNAC3, CLVS1, KMT5B, CSRNP2, DTX3, RGS7, VCP, COQ3, SUGP2, BRD4, TUG1, ZFYVE27, NXPH3, RBM4, OSBPL3, EIF2B1, GTF2E2, XPO6, FLJ30901, OR4M1, C8orf34, MBD5, HIVEP1, KCNN2,
AGO2, GNG7, USPL1, SUPT20H, AAMP, RBFOX1, SCNN1G, TLE4, NEU1, ADORA1, DOHH, ING4, BRAP, GPR37, TRIM36, ZFYVE1, SLC2A3, FAM24B, EOLA1, ACP2, USP22, BTRC, UVRAG, FAM218A, ZNF74,
HMG20A, TMEM171, TTC9C, HARBI1, CABYR, INO80D, LAGE3, LMO3, C2CD3, CENPBD1P, TMX2, LRCH3, RBM4B, USP7, NAV2, MUCL1, BUD31, SCARB1, KDM1B, SULF1, RGS6, NUP42, DOCK4, VPS26B, CLINT1,
U2AF2, SHTN1, HDGFL2, EPS15L1, TECPR2, MGC12916, NCOA6, USP9X, DDX41, NUP50, SLIT3, MRPL49, USP19, PDPK1, FAM181B, PIAS4, VEGFD, SOSTDC1, GPR21, TG, HTR2B, ACIN1, PTPRD, TMC2, SLC35F2,
SEMA3F, AKAP7, ABI3BP, BEND5, TAFAZZIN, SOCS7, ZNF671, SLC25A26, CHML, DLGAP1, RBM6, SPSB3, SEPHS2, DSPP, CLMP, LNX1, CPSF4L, ST7, TMEM115, GTF2B, SIAH3, WDR33, AP4B1, SCNM1, FSCN1,
ASGR1, HDAC2, BCL2, PRKAB1, RAB7A, DKFZP586I1420, GET4, DAZ1, ARMH4, C11orf65, PLAGL2, ATRIP, TTC39C, PGS1, PPP1R9B, GPAT4, DUSP26, RDH13, HRH2, ARL17A, ARCN1, SEMA4C, STRIP1, PKIG, MYOM2,
PPP1R1B, DDX56, POLR2B, TANC2, ATXN7L3B, ZNF749, ABCB9, DAAM1, FBXW7, TBP, PPME1, NFIB, SLC35F1, FBXO21, LRCH1, ZFPM2, EPRS1, KDM1A, GOLGA5, PSMD4, DEPDC5, EML1, CSNK1E, ZNF385D, PELO,
USP21, TMEM108, ATP6V1E1, GORASP2, CCDC12, EIF2B5, PCSK5, PKP4, ADRA2A, EPHA7, CHST12, ISG20L2, SETD4, AOAH, FAT4, STRADA, JOSD1, MRM1, SDF2, PPARG, ZNF620, FBXO16, SH3TC2, CD1D, SOX5,
PSMC1P9, WDR74, NFAT5, CPLANE1, MTF1, ZBTB5, GPR139, KCNK9, CNOT4, KATNIP, ANO4, TTI2, SCN8A, FAM161B, KCNE1, DOK6, LTN1, COPE, RNF214, SMARCB1, WASF1, RAET1E, SLC25A38, TSG101, SS18L1,
PDE1A, ARIH2, MRPS6, FARSA, SEMA3C, SDHA, BAZ1B, INTS4, RC3H1, CD200, PA2G4, NEUROD2, PRPSAP1, NRCAM, RUVBL1, IPCEF1, DDX28, CDH6, CORO1B, ITGA9, TNS2, KARS1, MRM3, KIAA0825, ARHGAP15,
LIMCH1, NDP, MIF4GD, ZNF562, CRK, FAP, EFCAB13, SNAI2, PMPCA, KANSL1, SRP68, LOC646670, PART1, FRMD3, ADAMTS14, FRMPD3, KCNJ6, ZNF133, CEP63, MAGEA9, EPB41L4A-AS1, PINX1, DHPS, GOSR1, FER,
GALNT17, ZNF786, SFXN4, SDHAP1, RBM5, KLHL32, BICD1, KCNF1, SESTD1, LRFN2, BCL11A, ARMC5, TSSC4, SEL1L2, ZCCHC8, TMEM138, SLC26A4

Low expression (242):
TNFSF12 MAPK4 CCDC25 EFHD1 RMDN1 KIF26B GLIS3 SLC2A10 PABPC5 FAM185A SPATA13 AGGF1 ZC3HAV1L ATP10D TMTC1 CLDN11 RWDD4 RSRC1 TMEM14EP MAPK10 ATP4B ROBO3 KITLG CMBL GJB6
SMYD2 NCAM2 IL33 MROH7 CRTAP MT1B PARVA C4A ICMT AEN HDC NUDT16 NRN1L DISC1 COMMD10 HCG22 TCEAL9 ANKRD7 MCC NDUFB2 SV2C MTMR11 MT1A TCFL5 FOXO1
CCDC110 PDGFB TMCC3 IZUMO4 PCTP ITM2B TAFA4 SPMAP2 LRTOMT HLF KRTAP2-3 TAPBPL BMAL2 CRYAA FOXN3-AS1 MET PAQR6 C5orf46 TJP3 SLC30A3 PTPN13 OR6X1 RORA STAB2 SLC22A10
CNGA3 ZNF396 DNAJC15 GOLGA6C TMEM174 LOC728470 TNFRSF10C C22orf39 MUC16 HDDC2 FANK1 AMOT MBNL1 SFXN5 MESP2 CXCL2 OTP GK ADAM8 ETFB EPDR1 LAT SASH1 RHBG TRIM49B
TXNL4A FAM91A1 RAP1B RHOQ DNAJC24 CIDEB LOC100131482 ASIP COPS9 HHIP-AS1 LOC100129034 TSPAN10 TBXT USP18 SSUH2 LINC00687 GRPR PTPRG SLFN11 RXRA BCL2A1 COX7C MAP4K1 BMP3 UQCRQ
KRTAP6-1 H4C3 ANO5 LYRM2 ABCB6 VEPH1 VASP LOC650157 SPA17 VAMP1 MYO7A TMEM164 ITGB4 GSG1 POLR2A BLOC1S1 TEX9 IFI27L1 TBC1D3P5 IFI44L HES5 DBI VPS9D1 CABP2 CCDC88A
HS6ST2 PYGM FXYD1 GAB4 NEK6 EEF2K DNAH17 SAXO2 SLC24A3 SMCR8 STEAP1 LRRC37A16P KRTDAP ZNF83 MMP14 MID1IP1 IRF8 TXNRD3 AMT ERCC4 PTGIR VSX1 THBS2 CHRNG MYL6
WDR87 CABCOCO1 HTR3C OPRM1 NUDT17 ENTREP1 ACSM2A ASB2 LOC100289060 CXCL1 ONECUT2 ENTPD2 LFNG LIMS2 ARL4A LOC100128164 LRRIQ1 SCARF2 FUT8 PTGER3 CFAP20DC SLC27A6 AGR2 COL4A5 ZC3H12A
TGM7 AGER TIAM1 UNC119B SIGLEC12 USP16 IMMP1L CDK14 PIGB GOLGA8EP TCF19 GCLC UNC93B5 BNC2 NLGN4X PCOLCE2 APOC1 FMO1 ANGPT1 FLT3LG FRMD5 GASK1B NXNL1 CFAP43 CCDC8
TCL6 HERC2P4 DHRS11 CPAMD8 ZNF101 TACR2 GK3 DNAH9 PPP1R3C PAWR KRT28 SPAG5 RWDD1 ZNF619 RIOX2 SLC2A4RG LOC100129291

Gene set: SP in frontal polar cortex
